# positive regulation of synapse assembly

Organism: Xenopus tropicalis
Source: Gene Ontology annotations
Aspect: biological process
Evidence codes: IBA biological aspect of ancestor

Any process that activates, maintains or increases the frequency, rate or extent of synapse assembly, the aggregation, arrangement and bonding together of a set of components to form a synapse.

Genes annotated directly: involved in, IBA (22):
amigo1, amigo2, amigo3, clstn1, clstn2, clstn3, gp5, lrrc15, lrrc24, lrrc4b, lrrtm1, lrrtm4, rtn4rl1, rtn4rl2, slitrk1, slitrk2, slitrk3, slitrk4, slitrk5, slitrk6, srpx2, syndig1

Identifier: GO:0051965
Synonyms: positive regulation of synapse biogenesis; positive regulation of synaptogenesis; up regulation of synapse assembly; up-regulation of synapse assembly; upregulation of synapse assembly
Parent terms: is a positive regulation of nervous system development; is a regulation of synapse assembly; is a positive regulation of cell junction assembly
Regulates: positively regulates synapse assembly
